Organism: Danio rerio
Source: Alliance of Genome Resources disease annotations
Evidence codes: IEA electronic annotation

Associated genes (1):
- acd (ACD shelterin complex subunit and telomerase recruitment factor): implicated via orthology, IEA based on ACD (Hsa)

Disease: autosomal dominant dyskeratosis congenita 6
A dyskeratosis congenita that has material basis in an autosomal dominant mutation of ACD on chromosome 16q22.1.
Identifier: DOID:0070023
Synonyms: ACD-RELATED SHORT TELOMERE SYNDROME; DKCA6
Parent terms: is a Autosomal Dominant Dyskeratosis Congenita
